TUBE1 (Homo sapiens): relations recorded in curated interaction databases

TUBE1 interacts with CD81 (BioGRID) [PMID 23463506]; CUL3 (BioGRID) [PMID 35563538]; DEF8 (IntAct/BioGRID) [PMID 28514442]; FGL1 (IntAct/BioGRID) [PMID 26186194, 28514442, 33961781]; GPR182 (BioGRID) [PMID 33961781]; GPR45 (BioGRID) [PMID 33961781]; HNF4A (BIND) [PMID 14988562]; ICAM1 (BioGRID) [PMID 23463506]; IGSF8 (BioGRID) [PMID 23463506]; NPM1 (BioGRID) [PMID 35271311]; P2RY10 (BioGRID) [PMID 33961781]; RARA (BioGRID) [PMID 35271311]; RNF123 (BioGRID) [PMID 29676528]; TEDC1 (IntAct/BioGRID) [PMID 28514442, 33961781]; TEDC2 (IntAct/BioGRID) [PMID 28514442, 33961781]; TUBD1 (IntAct/BioGRID) [PMID 28514442, 33961781]; TULP3 (BioGRID) [PMID 33187986].